GO term: nuclear membrane disassembly
Species: Rattus norvegicus
Database: Gene Ontology annotations
Description: The controlled breakdown of the nuclear membranes, for example during cellular division.
Identifier: GO:0051081
Parent terms: is a membrane disassembly; is a nuclear membrane organization
Child terms with annotated genes: mitotic nuclear membrane disassembly (2)
Aspect: biological process
Evidence codes: IDA direct assay; IEA electronic annotation; ISO sequence orthology; ISS sequence or structural similarity

Genes annotated directly (5):
- Akap8l (A-kinase anchoring protein 8 like): involved in, IEA; ISO
- Atr (ATR checkpoint kinase): acts upstream of, ISO
- Padi4 (peptidyl arginine deiminase 4): involved in, ISS; ISO
- Pafah1b1 (platelet-activating factor acetylhydrolase 1b, regulatory subunit 1): acts upstream of or within, ISO
- Ndel1 (nudE neurodevelopment protein 1-like 1): acts upstream of or within, IDA PMID:18809722

Further genes annotated to more specific terms (2):
Cdk1 Dctn1
